Organism: Macaca mulatta
Source: Gene Ontology annotations
Aspect: cellular component
Evidence codes: IBA biological aspect of ancestor; IEA electronic annotation

Genes annotated directly (4):
- A0A5F8AC81: is active in, IBA | located in, IEA
- MRPL20: is active in, IBA
- MRPL48: is active in, IBA | located in, IEA
- MRPL57: is active in, IBA | located in, IEA

Genes annotated directly: located in, IEA (9):
MRPL47, MTG2, DAP3, MRPL51, MRPL13, MRPL49, MRPL28, CHCHD1, MRPS15

Further genes annotated to more specific terms (64):
MRPL44 MRPL54 ZNF514 MRPL4 MRPL41 MRPL35 MRPS35 MRPL1 MRPS30 MRPS26 MRPL36 MRPS25 MRPS17 MRPS22 A0A1D5R394 MRPL52 MRPL43 MRPL17 MRPS27 MRPS2 MRPS12 MRPL46 MRPL39 MRPL37 MRPL30
LOC718640 MRPL22 MRPL10 MRPS18A MRPL3 MRPS9 MRPS18B MRPS28 MRPL23 F6XUU3 F7HF43 MRPL14 MRPL38 MRPL50 MRPS21 MRPL9 MRPL55 GADD45GIP1 MRPL53 MRPS34 SCRN2 MRPL16 MRPS11 MRPL21 MRPS16
MRPS14 MRPS6 MRPS7 MRPL42 MRPL19 MRPS10 MRPL32 MRPS18C MRPL34 MRPL40 MRPL15 MRPS5 MRPL11 MRPS31

GO term: mitochondrial ribosome
A ribosome found in the mitochondrion of a eukaryotic cell; contains a characteristic set of proteins distinct from those of cytosolic ribosomes.
Identifier: GO:0005761
Parent terms: is a organellar ribosome; part of mitochondrial matrix
Child terms with annotated genes: mitochondrial large ribosomal subunit (48); mitochondrial small ribosomal subunit (27)
